tether cell
Danio rerio, FishEnrichr library Phenotype GeneRIF Predicted zscore

Set type: genes predicted for the term from their co-expression with genes already linked to it

Genes (124):
- apela (apelin receptor early endogenous ligand)
- arf5 (ADP-ribosylation factor 5)
- asb11 (ankyrin repeat and SOCS box containing 11)
- aspm (assembly factor for spindle microtubules)
- atp2b1a (ATPase plasma membrane Ca2+ transporting 1a)
- aurka (aurora kinase A)
- aurkb (aurora kinase B)
- axin1 (axin 1)
- bmb (brambleberry)
- bmp2b (bone morphogenetic protein 2b)
- bms1 (BMS1 ribosome biogenesis factor)
- brca2 (BRCA2 DNA repair associated)
- brd2a (bromodomain containing 2a)
- caprin2 (caprin family member 2)
- ccnd1 (cyclin D1)
- cdc25b (cell division cycle 25B)
- cdc6 (cell division cycle 6 homolog (S. cerevisiae))
- cdh1 (cadherin 1, type 1, E-cadherin (epithelial))
- cdk2 (cyclin dependent kinase 2)
- cdt1 (chromatin licensing and DNA replication factor 1)
- cep72 (centrosomal protein 72)
- cfap53 (cilia and flagella associated protein 53)
- cfdp1 (chromatin remodeling protein CFDP1)
- chd7 (chromodomain helicase DNA binding protein 7)
- cnot8 (CCR4-NOT transcription complex, subunit 8)
- ctcf (CCCTC-binding factor (zinc finger protein))
- cxcr4a (C-X-C motif chemokine receptor 4a)
- cyp11a1.1 (cytochrome P450 family 11 subfamily A member 1, tandem duplicate 1)
- cyp26a1 (cytochrome P450 family 26 subfamily A member 1)
- daw1 (dynein assembly factor with WD repeats 1)
- ddx27 (DEAD-box helicase 27)
- ddx39ab (DExD-box helicase 39Ab)
- desi2 (desumoylating isopeptidase 2)
- dhx16 (DEAH-box helicase 16)
- dkc1 (dyskerin pseudouridine synthase 1)
- dnaaf4 (dynein axonemal assembly factor 4)
- dtl (denticleless E3 ubiquitin protein ligase adapter)
- dvl2 (dishevelled segment polarity protein 2)
- elavl1a (ELAV like RNA binding protein 1a)
- elavl2 (ELAV like RNA binding protein 2)
- epcam (epithelial cell adhesion molecule)
- esco2 (establishment of sister chromatid cohesion N-acetyltransferase 2)
- etv4 (ETS variant transcription factor 4)
- eve1 (even-skipped-like1)
- ezh2 (enhancer of zeste 2 polycomb repressive complex 2 subunit)
- fbl (fibrillarin rRNA 2'-O-methyltransferase)
- fdx1 (ferredoxin 1)
- fzd7b (frizzled class receptor 7b)
- galnt3 (UDP-N-acetyl-alpha-D-galactosamine:polypeptide N-acetylgalactosaminyltransferase 3 (GalNAc-T3))
- gbx1 (gastrulation brain homeobox 1)
- gdf3 (growth differentiation factor 3)
- gspt1l (G1 to S phase transition 1, like)
- hcfc1a (host cell factor C1a)
- hdac1 (histone deacetylase 1)
- hells (helicase, lymphoid specific)
- her5 (hairy-related 5)
- her7 (hairy and enhancer of split related-7)
- hmmr (hyaluronan mediated motility receptor)
- id1 (inhibitor of DNA binding 1, HLH protein)
- ift56 (intraflagellar transport 56)
- irag2 (inositol 1,4,5-triphosphate receptor associated 2)
- kif11 (kinesin family member 11)
- kif17 (kinesin family member 17)
- kri1 (KRI1 homolog)
- lnx2b (ligand of numb-protein X 2b)
- mapk14a (mitogen-activated protein kinase 14a)
- med27 (mediator complex subunit 27)
- mid1ip1l (MID1 interacting protein 1, like)
- mkks (MKKS centrosomal shuttling protein)
- mtrex (Mtr4 exosome RNA helicase)
- mych (myelocytomatosis oncogene homolog)
- nanog (nanog homeobox)
- ncapd2 (non-SMC condensin I complex, subunit D2)
- ncaph (non-SMC condensin I complex, subunit H)
- nipblb (NIPBL cohesin loading factor b)
- nucleolin (nucleolin multifunctional protein)
- nusap1 (nucleolar and spindle associated protein 1)
- ofd1 (OFD1 centriole and centriolar satellite protein)
- pak4 (p21 protein (Cdc42/Rac)-activated kinase 4)
- plk1 (polo-like kinase 1 (Drosophila))
- pnn (pinin, desmosome associated protein)
- porcnl (porcupine O-acyltransferase like)
- pou5f3 (POU domain, class 5, transcription factor 3)
- prmt6 (protein arginine methyltransferase 6)
- rac1a (Rac family small GTPase 1a)
- racgap1 (Rac GTPase activating protein 1)
- rarab (retinoic acid receptor, alpha b)
- rbmx (RNA binding motif protein X-linked)
- ror2 (receptor tyrosine kinase-like orphan receptor 2)
- rrm2 (ribonucleotide reductase M2 polypeptide)
- ruvbl1 (RuvB-like AAA ATPase 1)
- ruvbl2 (RuvB-like AAA ATPase 2)
- ryk (receptor like tyrosine kinase)
- sae1 (SUMO1 activating enzyme subunit 1)
- sall4 (spalt-like transcription factor 4)
- sass6 (SAS-6 centriolar assembly protein)
- slc2a10 (solute carrier family 2 member 10)
- slc43a1a (solute carrier family 43 member 1a)
- smad5 (SMAD family member 5)
- smarca4a (SWI/SNF related BAF chromatin remodeling complex subunit ATPase 4a)
- smyd5 (SMYD family member 5)
- snai1a (snail family zinc finger 1a)
- snu13b (SNU13 homolog, small nuclear ribonucleoprotein b (U4/U6.U5))
- snw1 (SNW domain containing 1)
- sox11b (SRY-box transcription factor 11b)
- sox3 (SRY-box transcription factor 3)
- sp1 (sp1 transcription factor)
- ssrp1a (structure specific recognition protein 1a)
- stm (starmaker)
- sycp1 (synaptonemal complex protein 1)
- tbp (TATA box binding protein)
- tbx16 (T-box transcription factor 16)
- tdgf1 (teratocarcinoma-derived growth factor 1)
- tmprss4a (transmembrane serine protease 4a)
- tnpo2a (transportin 2a)
- top2a (DNA topoisomerase II alpha)
- tp53 (tumor protein p53)
- ttk (ttk protein kinase)
- uhrf1 (ubiquitin-like with PHD and ring finger domains 1)
- unga (uracil DNA glycosylase a)
- vgll4l (vestigial like 4 like)
- vox (ventral homeobox)
- vrtn (vertebrae development associated)
- wdr43 (WD repeat domain 43)
